Organism: Homo sapiens
Source: Harmonizome dataset PFOCR Pathway Figure Associations 2024
Set type: pathway
Association: protein-pathway associations extracted from figures in published literature
Measurement: association by literature curation

Genes (10):
DLL4, EGF, TAB1, VWF, TAB2, MTOR, STAT3, EGFR, ESM1, TAB3

Set: PMC10865172__F3
Roles and mechanisms of ESM1 in tumor angiogenesis (Pathway Figure Optical Character Recognition, )
Study: PMC10865172
Link: https://pfocr.wikipathways.org/figures/PMC10865172__F3.html
